# PMC2810306-1471-2164-10-613-S2.XLS-Down In Early stage-Ensembl

Organism: Homo sapiens
Source: Enrichr library Rummagene signatures
Set type: gene sets mined from supplementary tables of open-access papers
Resource: https://rummagene.com/

Labelled down (18):
- AMFR (autocrine motility factor receptor)
- ATP11B (ATPase phospholipid transporting 11B (putative))
- C1QTNF1 (C1q and TNF related 1)
- CERCAM (cerebral endothelial cell adhesion molecule)
- IGFBP5 (insulin like growth factor binding protein 5)
- KIRREL1 (kirre like nephrin family adhesion molecule 1)
- LMBR1L (limb development membrane protein 1 like)
- LMO4 (LIM domain only 4)
- MED12 (mediator complex subunit 12)
- OGT (O-linked N-acetylglucosamine (GlcNAc) transferase)
- P3H2 (prolyl 3-hydroxylase 2)
- PEX5 (peroxisomal biogenesis factor 5)
- RBM39 (RNA binding motif protein 39)
- SIGMAR1 (sigma receptor chaperone 1)
- SIN3B (SIN3 transcription regulator family member B)
- STX16 (syntaxin 16)
- THBS1 (thrombospondin 1)
- USP11 (ubiquitin specific peptidase 11)

Study: PMC2810306
